# phosphatidylserine metabolic process

Organism: Macaca mulatta
Source: Gene Ontology annotations
Aspect: biological process
Evidence codes: IEA electronic annotation

The chemical reactions and pathways involving phosphatidylserines, any of a class of glycerophospholipids in which the phosphatidyl group is esterified to the hydroxyl group of L-serine. They are important constituents of cell membranes.

Genes annotated directly (3):
- LOC717517 (group 10 secretory phospholipase A2): involved in, IEA
- PLA2G15 (phospholipase A2 group XV): involved in, IEA
- PLA2G3 (phospholipase A2 group III): involved in, IEA

Further genes annotated to more specific terms (13):
ABHD12, ABHD12B, ABHD16A, ABHD16B, LPCAT3, LPCAT4, MBOAT1, MBOAT2, OSBPL5, OSBPL8, PLA2G2F, PTDSS1, PTDSS2

Identifier: GO:0006658
Synonyms: phosphatidylserine metabolism
Parent terms: is a modified amino acid metabolic process; is a glycerophospholipid metabolic process
Child terms with annotated genes: phosphatidylserine biosynthetic process (2); phosphatidylserine catabolic process (4); phosphatidylserine acyl-chain remodeling (7)
